# succinate-CoA ligase (ADP-forming) activity

Organism: Homo sapiens
Source: Gene Ontology annotations
Aspect: molecular function
Evidence codes: EXP inferred from experiment; IBA biological aspect of ancestor; IEA electronic annotation; NAS non-traceable author statement; TAS traceable author statement

Catalysis of the reaction: ATP + succinate + CoA = ADP + succinyl-CoA + phosphate.

Genes annotated directly (2):
- SUCLG1 (succinate-CoA ligase GDP/ADP-forming subunit alpha): contributes to, IEA | enables, EXP PMID:34492704; EXP PMID:40108300; IEA; IBA
- SUCLA2 (succinate-CoA ligase ADP-forming subunit beta): contributes to, IEA | enables, TAS PMID:10727444; EXP PMID:15877282; EXP PMID:34492704; EXP PMID:40108300; 2 more

Shown not to apply (1):
- SUCLG2 (succinate-CoA ligase GDP-forming subunit beta): enables, IBA

Complexes and other annotated entities (1):
- Mitochondrial succinyl-CoA synthetase complex, ATP-specific variant: enables, NAS PMID:32627745

Identifier: GO:0004775
Parent terms: is a succinate-CoA ligase activity
